# molybdopterin molybdotransferase activity

Organism: Macaca mulatta
Source: Gene Ontology annotations
Aspect: molecular function
Evidence codes: IBA biological aspect of ancestor; IEA electronic annotation

Catalysis of the reaction adenylyl-molybdopterin + molybdate = molybdenum cofactor + AMP.

Genes annotated directly (1):
- GPHN (gephyrin): enables, IEA; IBA

Identifier: GO:0061599
Parent terms: is a transferase activity
